Organism: Arabidopsis thaliana
Source: Gene Ontology annotations
Aspect: cellular component
Evidence codes: HDA high-throughput direct assay; IBA biological aspect of ancestor; IDA direct assay; IEA electronic annotation; IGI genetic interaction; IPI physical interaction; ISS sequence or structural similarity; TAS traceable author statement

Genes annotated directly (270):
- AT5G42860: located in, IDA PMID:26343580
- AT1G53710: located in, HDA PMID:22923678
- AT3G28480: located in, HDA PMID:22923678
- TRS120: is active in, IBA | located in, IDA PMID:24443495
- AT1G64880: located in, HDA PMID:22923678
- MUR3: located in, HDA PMID:22923678
- PRA1.B4: located in, HDA PMID:22923678
- IRT1: located in, IDA PMID:21628566; IDA PMID:24843126
- AT1G71410: colocalizes with, IDA PMID:28751315
- AT2G41770: located in, HDA PMID:22923678
- AT2G41150: located in, HDA PMID:22923678
- VSR7: is active in, IBA | located in, HDA PMID:22923678
- PEN3: located in, IDA PMID:27803190; IDA PMID:28434950
- AT4G31430: located in, HDA PMID:22923678
- HAP13 (Clathrin adaptor complexes medium subunit family protein): is active in, IBA | located in, IDA PMID:23733933
- AT5G25265: located in, HDA PMID:22923678; HDA PMID:25122472
- PRA1.B2: located in, HDA PMID:22923678
- AT2G34300: located in, HDA PMID:22923678
- AUD1: located in, HDA PMID:22923678
- AT2G04280 (calcium ion-binding protein): is active in, IDA PMID:39464868 | located in, HDA PMID:22923678
- AT5G53340: located in, HDA PMID:22923678
- AT1G27930: located in, HDA PMID:22923678
- AT5G11730: located in, HDA PMID:22923678
- AT1G21480: located in, HDA PMID:22923678
- RAB6A: located in, HDA PMID:22923678
- AT1G31130: located in, HDA PMID:22923678
- AT1G14670: located in, HDA PMID:22923678
- AT3G30300: located in, HDA PMID:22923678
- TIP1: located in, HDA PMID:22923678
- EMP1: located in, HDA PMID:22923678
- AT3G26370: located in, HDA PMID:22923678
- CEV1: located in, HDA PMID:22923678
- AT5G26740: is active in, IDA PMID:39405432
- SYP132: located in, IDA PMID:21707889
- MNS1 (alpha-mannosidase 1): located in, HDA PMID:22923678
- SYP42: located in, IDA PMID:10888666; TAS PMID:11115874; IDA PMID:11739776; IDA PMID:22307646; 1 more
- VSR4: is active in, IBA | located in, TAS PMID:10561538; TAS PMID:10871276; HDA PMID:22923678
- AT2G03240: is active in, IBA | located in, HDA PMID:22923678
- AT1G05150: located in, HDA PMID:22923678
- AT3G55920: located in, HDA PMID:22923678
- AT4G00750: located in, HDA PMID:22923678
- AT1G06890: located in, HDA PMID:22923678
- AT5G14430: located in, HDA PMID:22923678
- AT4G17430: located in, HDA PMID:22923678
- ARA4: located in, IDA PMID:8676856
- CESA1 (cellulose synthase 1): located in, HDA PMID:22923678
- GAE6: located in, HDA PMID:22923678; HDA PMID:25122472
- RAN1: located in, HDA PMID:22923678
- AT5G61240: located in, HDA PMID:22923678
- AT2G01970: located in, HDA PMID:22923678
- UXS4: located in, HDA PMID:22923678
- AT1G27300: located in, HDA PMID:22923678
- AT1G71870: located in, IDA PMID:31245687
- VSR3: is active in, IBA | located in, HDA PMID:22923678
- Cand7: is active in, IDA PMID:33878345
- CLUB: located in, IDA PMID:24443495
- TMN6: located in, HDA PMID:22923678
- GAUT7: located in, HDA PMID:22923678
- AT1G26850 (S-adenosyl-L-methionine-dependent methyltransferases superfamily protein): located in, HDA PMID:22923678
- XXT5: located in, HDA PMID:22923678
- CGL1: located in, HDA PMID:22923678
- ERD3: located in, HDA PMID:22923678
- AT5G41950: is active in, IBA | located in, IDA PMID:26941089
- QUA3: located in, HDA PMID:22923678
- RD22 (BURP domain-containing protein): located in, HDA PMID:22923678
- AGD5: is active in, IBA | located in, IDA PMID:19429787; IDA PMID:21105926; IDA PMID:23771894
- PGSIP2: located in, HDA PMID:22923678
- AT4G27720: located in, HDA PMID:22923678
- AT4G14740: colocalizes with, IDA PMID:29982821
- XEG113: located in, HDA PMID:22923678
- GAE5: located in, HDA PMID:22923678
- AT3G49720: located in, HDA PMID:22923678
- FUT12: located in, HDA PMID:22923678
- AT5G11230: located in, HDA PMID:22923678
- SPPL1: located in, HDA PMID:22923678
- AT3G23300: located in, HDA PMID:22923678
- AT4G39840: located in, HDA PMID:22923678
- LTP2: located in, HDA PMID:22923678
- AT1G48230: located in, HDA PMID:22923678
- SYP43: located in, IDA PMID:11739776; IDA PMID:22307646; HDA PMID:22923678; HDA PMID:25122472; 1 more
- AT2G38840: located in, HDA PMID:22923678
- MNS2: located in, HDA PMID:22923678
- PME1: located in, HDA PMID:22923678
- AT4G26550: located in, HDA PMID:22923678
- SYP61 (syntaxin of plants 61): located in, IDA PMID:21826108; IEA
- AT1G14040: is active in, IBA | located in, IDA PMID:24420568
- CSLD3: located in, HDA PMID:22923678
- AT4G30260: is active in, IBA | located in, HDA PMID:22923678; IDA PMID:23832588
- GH9A1: located in, HDA PMID:22923678
- AT5G07230: is active in, IBA | located in, IDA PMID:24096413
- AtIPCS2: is active in, IBA | located in, IDA PMID:19001565
- NKS1: located in, HDA PMID:22923678
- AT5G42090: located in, HDA PMID:22923678
- VPS45: located in, IDA PMID:10888666
- AT1G71980 (Protease-associated (PA) RING/U-box zinc finger family protein): colocalizes with, IDA PMID:27706038
- SIK1: located in, IDA PMID:26685188
- PGSIP6: located in, HDA PMID:22923678
- AT2G40280: located in, HDA PMID:22923678
- VAMP726: located in, IDA PMID:36130166
- AT3G15480: located in, IDA PMID:34290139
- GRV2: located in, IDA PMID:17971043
- AT4G23460: is active in, IBA | located in, IDA PMID:35766888; IEA
- CLC-D: is active in, IBA | located in, IDA PMID:17376158
- MSR2: located in, HDA PMID:22923678
- AT4G14360: located in, HDA PMID:22923678; HDA PMID:25122472
- AT4G24550: is active in, IBA | located in, IDA PMID:26546666
- ARAD1: located in, HDA PMID:22923678
- MGP2: located in, HDA PMID:22923678
- ALA2: located in, HDA PMID:22923678
- AT4G37820: located in, HDA PMID:22923678
- UPS5: located in, IDA PMID:31862838
- CCC1: located in, HDA PMID:22923678
- GUT1: located in, HDA PMID:22923678
- AT4G35335: located in, HDA PMID:22923678
- AT5G12260: located in, HDA PMID:22923678
- AT3G16270 (ENTH/VHS family protein): located in, IDA PMID:23771894; IDA PMID:32989160
- AT1G52780: located in, HDA PMID:22923678
- RRA3: located in, HDA PMID:22923678
- AT2G18840: is active in, IBA | located in, IDA PMID:23832588
- PHO1: is active in, IBA | located in, IDA PMID:22449068
- AT1G64385: located in, HDA PMID:22923678
- AT5G43100: located in, HDA PMID:22923678
- AT1G63420: located in, HDA PMID:22923678
- MOB1-like: located in, IDA PMID:26685188
- AT1G04430: located in, HDA PMID:22923678
- ATGRIP: located in, IDA PMID:16236155
- TBL16: located in, HDA PMID:22923678
- AT3G62370 (heme binding protein): located in, HDA PMID:22923678
- AT5G23850: located in, HDA PMID:22923678
- AT4G01210: located in, HDA PMID:22923678
- AT5G03700: located in, HDA PMID:22923678
- AT1G09330: located in, IDA PMID:21512130; HDA PMID:22923678
- AT5G37310: located in, HDA PMID:22923678
- AT1G26940: located in, HDA PMID:22923678
- MSR1: located in, HDA PMID:22923678
- AT4G33740: located in, HDA PMID:22923678
- ALA3 (aminophospholipid ATPase 3): is active in, IBA | located in, HDA PMID:22923678; IDA PMID:32193204; IDA PMID:32817253
- AT4G16650: located in, HDA PMID:22923678
- AT5G62080: located in, IDA PMID:24096413
- GAUT1: located in, HDA PMID:22923678
- AT1G08040: located in, HDA PMID:22923678
- SGR4: located in, IDA PMID:10397763; TAS PMID:11115874
- AT5G11710: located in, IDA PMID:32989160
- AT1G19710: located in, HDA PMID:22923678
- GR-RBP6: located in, HDA PMID:22923678
- CSLC6: located in, HDA PMID:22923678
- AT3G01350: located in, IDA PMID:39844728
- TNO1 (TGN-related, localized SYP41 interacting protein): located in, IDA PMID:31009161
- SC3: located in, HDA PMID:22923678
- LCV2: located in, HDA PMID:22923678
- AT3G17900: located in, IDA PMID:32371545
- TMN1: located in, HDA PMID:22923678
- TPST: located in, HDA PMID:22923678
- VAMP724: is active in, IBA | located in, IDA PMID:36130166
- AT3G27230: located in, HDA PMID:22923678
- AT1G31850: located in, HDA PMID:22923678
- OASB (O-acetylserine (thiol) lyase B): located in, HDA PMID:22923678
- VHA-A1: located in, HDA PMID:22923678
- CGR3: located in, HDA PMID:22923678
- VSR1: is active in, IBA | located in, TAS PMID:10871276; IDA PMID:25293377; IDA PMID:9159954
- XT1: located in, HDA PMID:22923678; HDA PMID:25122472
- COBL7: located in, HDA PMID:22923678
- APY2: located in, HDA PMID:22923678
- AT3G22180: located in, IDA PMID:38315835
- XXT4: located in, HDA PMID:22923678
- AT3G56750: located in, HDA PMID:22923678
- AT4G18030 (S-adenosyl-L-methionine-dependent methyltransferases superfamily protein): located in, HDA PMID:22923678
- AT5G12350: is active in, IDA PMID:35013279
- SGB1: located in, HDA PMID:22923678
- AT1G62330: located in, HDA PMID:22923678
- TMN7: located in, HDA PMID:22923678
- AT1G29470: located in, HDA PMID:22923678
- AT4G32272: colocalizes with, IDA PMID:30224661
- AT5G06700: located in, HDA PMID:22923678
- TSD2: located in, HDA PMID:22923678; HDA PMID:25122472
- KOB1: located in, HDA PMID:22923678
- AT4G02030: colocalizes with, IDA PMID:24757006
- AT5G66120: located in, HDA PMID:22923678
- AT3G22810: colocalizes with, IDA PMID:29982821
- ATMIN7: is active in, IBA | located in, IDA PMID:19230664; IDA PMID:21670267
- GAE1: located in, HDA PMID:22923678
- UXS1: located in, HDA PMID:22923678
- GOS12: located in, HDA PMID:22923678
- GAUT9: located in, HDA PMID:22923678
- AT5G04060: located in, HDA PMID:22923678
- AT3G27220: located in, HDA PMID:22923678
- AT5G54830: located in, HDA PMID:22923678
- GAUT3: located in, HDA PMID:22923678
- AT5G16210 (HEAT repeat-containing protein): located in, IDA PMID:30552321; IEA
- KEG: is active in, IBA | located in, IDA PMID:21343429; IDA PMID:23192225
- GMII: located in, HDA PMID:22923678
- AT4G38500: located in, HDA PMID:22923678
- AT5G04480: located in, HDA PMID:22923678
- VPS28-1: located in, IDA PMID:21934143
- AT4G15080: located in, IDA PMID:38315835
- AT2G25520: located in, HDA PMID:22923678
- AT3G48820 (Glycosyltransferase family 29 (sialyltransferase) family protein): located in, HDA PMID:22923678
- AT3G05940: is active in, IGI with AT5G26740 PMID:39405432
- AT4G38040: located in, HDA PMID:22923678
- XGD1: located in, HDA PMID:22923678
- AT2G19790: located in, IDA PMID:27247031
- AT1G29880: located in, HDA PMID:22923678
- P4H2: located in, HDA PMID:22923678
- SYP41 (syntaxin of plants 41): located in, IDA PMID:10888666; TAS PMID:11115874; IDA PMID:11739776; IDA PMID:22307646; 1 more
- AT1G64650: located in, HDA PMID:22923678
- AT1G67330: located in, HDA PMID:22923678
- AT1G20270: located in, HDA PMID:22923678
- GPX3: located in, HDA PMID:22923678
- AT1G75420: located in, HDA PMID:22923678
- QUA1: located in, HDA PMID:22923678
- AT2G28310 (trimethylguanosine synthase (DUF707)): located in, HDA PMID:22923678
- EDR1: located in, IDA PMID:21343429
- VP2: located in, HDA PMID:22923678
- AT4G37690 (Galactosyl transferase GMA12/MNN10 family protein): located in, HDA PMID:22923678
- CASP: located in, HDA PMID:22923678
- AT3G16200: located in, HDA PMID:22923678
- APY1: located in, HDA PMID:22923678; HDA PMID:25122472
- AT5G25100: located in, HDA PMID:22923678
- AT3G66654: located in, HDA PMID:22923678
- AT2G22900: located in, HDA PMID:22923678
- AT1G51540: located in, HDA PMID:22923678
- MPK6: located in, IDA PMID:19832943
- AT1G69420: located in, IDA PMID:38315835
- CSLC04: located in, HDA PMID:22923678
- RMR1: colocalizes with, IPI with AT1G71980 PMID:27706038
- VTI1B: located in, TAS PMID:11115874; HDA PMID:22923678; IDA PMID:39844728
- SYP121: located in, IDA PMID:21707889
- AT4G34960: located in, HDA PMID:22923678
- AT4G12290 (Copper amine oxidase family protein): located in, HDA PMID:22923678
- AT3G56820: located in, HDA PMID:22923678
- AT1G04910: located in, HDA PMID:22923678
- ECA3: located in, HDA PMID:22923678
- AT2G22795: located in, HDA PMID:22923678
- AT3G51580: located in, HDA PMID:22923678
- AT1G29790: located in, HDA PMID:22923678
- AT4G32390: located in, HDA PMID:22923678
- AT5G64030: located in, HDA PMID:22923678
- RLP4: located in, HDA PMID:22923678
- MNS3: located in, HDA PMID:22923678
- AT5G05570: located in, IDA PMID:31530628
- AT5G35160: located in, HDA PMID:22923678
- AT4G12650: located in, HDA PMID:22923678
- AT1G25570: located in, HDA PMID:22923678
- XT2: located in, HDA PMID:22923678
- AT3G60860: colocalizes with, IDA PMID:29016942
- PAP2: located in, HDA PMID:22923678
- GAUT10: located in, HDA PMID:22923678
- AT2G39750 (S-adenosyl-L-methionine-dependent methyltransferases superfamily protein): located in, HDA PMID:22923678; HDA PMID:25122472
- AT4G11380: is active in, IBA | located in, IDA PMID:35766888; IEA
- AT4G21700: located in, HDA PMID:22923678
- CSLD2: located in, HDA PMID:22923678
- AT1G19430: located in, HDA PMID:22923678
- FKD1: colocalizes with, IDA PMID:29982821
- IRX14: located in, HDA PMID:22923678
- AT3G15380: located in, IDA PMID:25008948
- AT1G74800: located in, HDA PMID:22923678
- AT1G22870: colocalizes with, ISS PMID:28751315
- AN: is active in, IBA | located in, IDA PMID:21801251
- AT5G43870: colocalizes with, IDA PMID:29982821
- AT2G01070 (Lung seven transmembrane receptor family protein): is active in, IDA PMID:33878345
- EPC1: located in, HDA PMID:22923678
- NRAMP2: is active in, IBA | located in, IDA PMID:28913895; IDA PMID:29180598
- AT3G60800: located in, IDA PMID:26842807
- AT1G45688: located in, IDA PMID:26343580
- AT5G13500: located in, HDA PMID:22923678
- ARF1A1C: located in, IDA PMID:21105926; IDA PMID:24369434
- AT1G05070: located in, HDA PMID:22923678
- QSOX2: located in, HDA PMID:22923678
- AT1G76270: located in, HDA PMID:22923678
- AT4G15610: located in, HDA PMID:22923678

Genes annotated directly: is active in, IBA (27):
VSR6, PAT2, NRAMP5, AT1G69480, SHB1, AT3G05000, AT4G35380, AT1G10730, VSR5, EDA10, AT5G52160, PHO1;H1, ARFC1, AT4G38200, AT3G29060, VSR2, AT5G11490, AT2G32295, ZIP4, AT2G03250, AT1G26730, AtIPCS3, AT1G35350, AT2G03260, AT3G52760,
AtIPCS1, AT2G36300

Further genes annotated to more specific terms (9):
- ATFP8 (Ras-related small GTP-binding family protein)
- SCAMP2 (Secretory carrier membrane protein (SCAMP) family protein)
- RABA1d (RAB GTPase homolog A1D)
- SWEET9 (Nodulin MtN3 family protein)
- SCAMP5 (SCAMP family protein)
- SCAMP3 (Secretory carrier membrane protein (SCAMP) family protein)
- SCAMP4 (Secretory carrier membrane protein (SCAMP) family protein)
- RA-5 (RAS 5)
- RABA4B (RAB GTPase homolog A4B)

GO term: trans-Golgi network
The network of interconnected tubular and cisternal structures located within the Golgi apparatus on the side distal to the endoplasmic reticulum, from which secretory vesicles emerge. The trans-Golgi network is important in the later stages of protein secretion where it is thought to play a key role in the sorting and targeting of secreted proteins to the correct destination.
Identifier: GO:0005802
Synonyms: TGN; trans Golgi network
Parent terms: is a Golgi apparatus subcompartment
Child terms with annotated genes: trans-Golgi network membrane (22)
